Transcription factor: BARX2 (BARX homeobox 2)
Species: Homo sapiens
Database: ChEA3 tissue library, osteoblast
Content: genes co-expressed with the factor in samples of this tissue

Co-expressed genes (300):
SULT2A1, METTL2B, ABCC9, CRIPTO, CHST12, PEX26, CCDC198, XPNPEP3, MED9, GSDMA, GBP4, TAF8, TSPAN10, C2orf81, CYB5R5, ASB18, APOBEC3G, KCNG4, C4orf36, CD84, SLC6A20, CRTAP, RP11-339B9.1, MTRFR, SYK,
C15orf40, SLC35E3, CYTH4, HCAR1, HLA-DQA1, TMEM52B, MYO15A, TFAP4, MGAT4C, NUGGC, METTL21A, HMGB1P8, ATAD3C, TERB1, NIBAN3, TMEM154, HMGB1P39, DPY19L2P2, CFAP107, CHRNA7, IL40, TSLIG3C, PGPEP1, HELB, ASB11,
TBPL2, C6orf141, P2RX5-TAX1BP3, ZNF506, SLC12A3, SLA2, IBA57, ANKLE1, RP11-849H4.2, TTYH1, PINK1, GUSBP3, SLC25A45, TRMT9B, RPL29P25, NDUFV3, MRPS5, LA16C-431H6.6, ASB3, ATP1A4, RP11-192H23.4, ZBTB25, SHE, AC110926.4, SLC19A3,
ZNF70, RPS6P20, SH2D3A, TMEM239, CFAP54, FTO, HAVCR2, VWA5B1, IL12RB1, MCF2L2, UGT2B15, FCAR, RPS6KA5, SLC11A1, RNF125, CFAP251, RP11-286N22.8, HNF1A, PRAM1, SLC22A20P, TAF1L, RILPL2, KLB, SLC16A10, CNDP1,
GUSBP2, SLC24A4, SLC52A1, CFAP221, CCDC125, FCHO1, SLC37A2, RP11-10O17.1, TMEM212, ZDHHC24, ZNF774, WDPCP, C12orf76, POLR2J3, KLRD1, NCKAP1L, SSTR2, CYSLTR1, ZBTB8B, AFMID, DAND5, NOTCH4, ZNF554, PIPSL, SLC44A3-AS1,
ZNF716, SCIMP, SPIRE2, TRIM72, OLA1P3, FRK, IGSF6, GFOD2, KIAA1328, MUC5B, PGAM1P9, SEPTIN1, RP11-307A17.2, GPR37L1, RP11-124D2.7, NOPCHAP1, CYP1A2, CYP3A5, ZC3H12D, PCDHA4, KIF6, RP11-346C16.6, SRL, RP4-682E18.1, NCMAP,
CASP10, STAP2, USP49, CSF3R, RNFT2, OR7E94P, NWD1, MTFMT, ABHD1, DPYSL5, RP11-52B19.10, FREM2, HNRNPA1P54, LRRC74B, GAB2, SVOP, HINFP, GRAMD4P3, IKZF3, ABCC11, CFAP92, E2F3P2, TMEM213, ASTN2, ACSF3,
GFRAL, MAP3K15, C2CD3, TNFRSF9, CCL22, HYPK, MYO7A, GABPB2, PRRG4, RP11-308D16.2, AP005901.1, SPN, GNG4, MIPOL1, SPMIP5, ARL17B, PINLYP, TMEM266, CD22, NOTO, IL9RP4, KIR3DX1, ATP9B, IYD, ZNF483,
RNF222, SLC28A2, DNAJC22, SLC4A8, OPHN1, CD33, COL9A1, LAMC3, RP11-169L17.3, CLN3, ZNF26, ZIM3, RNASE10, RSPH6A, MYH7B, CYP4B1, SLC27A5, ANKRD62, RP11-47I22.4, SIDT1, SLFN12L, GSTO2, CYP4F8, ZNF891, FAM228B,
C16orf82, RP11-153M7.3, RPAP2, RP4-701O16.5, SULT1B1, ACKR2, MMACHC, AMDHD1, ADIPOQ, CCDC122, WDR31, PDCD1, ZNF90, CA5A, MKRN9P, PTAFR, TCF23, ATP10B, RDH16, PHLDB3, HTN3, GREB1, GOLGA8EP, AC111200.2, OPRD1,
TMEM40, FAM221A, TIPE1, FSIP2, CYP8B1, ZNF519, RASSF6, ATXN3, ZNF383, PLIN5, ORC4, SRGAP3, SEC14L6, DCDC1, RP11-641A6.5, XKR4, MS4A4E, CCR4, DNAAF1, RP11-719K4.7, PDE6A, APOBEC3A, FBXL18, IGHVII-20-3, PTPN7,
CES3, L2HGDH, PABIR3, TOGARAM2, TPSB2, NANOG, SACK1F, ANKRD9, DOCK8, KIAA2012, CENPB, CDC20B, SLC6A2, NOA1, ITGAX, RP5-1000K24.2, ARL11, WNT9B, FAM241A, ELOCP33, MAST1, STMND1, MACC1, UNC80, CHGB
